Organism: Homo sapiens
Source: Gene Ontology annotations
Aspect: biological process
Evidence codes: IDA direct assay

Genes annotated directly (3):
- HLA-DRA (major histocompatibility complex, class II, DR alpha): involved in, IDA PMID:29884618
- HLA-DRB3 (major histocompatibility complex, class II, DR beta 3): involved in, IDA PMID:19531622; IDA PMID:30282837
- HLA-DRB1 (major histocompatibility complex, class II, DR beta 1): involved in, IDA PMID:29884618; IDA PMID:30282837

GO term: myeloid dendritic cell antigen processing and presentation
The process in which a myeloid dendritic cell expresses antigen (peptide or lipid) on its cell surface in association with an MHC protein complex.
Identifier: GO:0002469
Parent terms: is a dendritic cell antigen processing and presentation
